# heart inflammation

Organism: Mus musculus
Source: Mouse Genome Informatics, Mammalian Phenotype annotations of single-gene genotypes

local accumulation of fluid, plasma proteins, and leukocytes in the heart

Genes whose perturbation gives this phenotype (30):
- Wrn (Werner syndrome RecQ like helicase): Wrn<tm1Led>/Wrn<tm1Led> PMID:16330174
- Zfp36 (zinc finger protein 36): Zfp36<tm1Pjb>/Zfp36<tm1Pjb> PMID:8630730
- Ppp1r13l (protein phosphatase 1, regulatory subunit 13 like): Ppp1r13l<wa3-J>/Ppp1r13l<wa3-J> PMID:28069640
- Il2 (interleukin 2): Il2<tm1Hor>/Il2<tm1Hor> PMID:7489743
- Map3k1 (mitogen-activated protein kinase kinase kinase 1): Map3k1<tm1Glj>/Map3k1<tm1Glj> PMID:12122119
- mt-Co1 (cytochrome c oxidase I, mitochondrial): mt-Co1<m1Jiha> PMID:18276892
- Ppara (peroxisome proliferator activated receptor alpha): Ppara<tm1Gonz>/Ppara<tm1Gonz> PMID:10801788
- Bcl6 (B cell leukemia/lymphoma 6): Bcl6<tm1Rdf>/Bcl6<tm1Rdf> PMID:9171827; Bcl6<tm2Rdf>/Bcl6<tm2Rdf> PMID:9171827
- Uvrag (UV radiation resistance associated gene): Uvrag<Tn(pb-Act-RFP)1.100107015-HRAZhu>/Uvrag<Tn(pb-Act-RFP)1.100107015-HRAZhu> PMID:24081163
- Ahr (aryl-hydrocarbon receptor): Ahr<tm1Gonz>/Ahr<tm1Gonz> PMID:9396142
- Tgfb1 (transforming growth factor, beta 1): Tgfb1<tm1Doe>/Tgfb1<tm1Doe> PMID:1436033; Tgfb1<tm1Doe>/Tgfb1<tm1Doe> PMID:11342667; Tgfb1<tm1Jmu>/Tgfb1<tm1Jmu> PMID:17353357; 1 more
- Ace2 (angiotensin converting enzyme 2): Ace2<tm1Pngr>/Y PMID:17499227
- Ppia (peptidylprolyl isomerase A): Ppia<tm1Lubn>/Ppia<tm1Lubn> PMID:15308100
- Clu (clusterin): Clu<tm1Jakh>/Clu<tm1Jakh> PMID:11067863
- Sectm1a (secreted and transmembrane 1A): Sectm1a<em1Gcfa>/Sectm1a<em1Gcfa> PMID:32170929
- Sgca (sarcoglycan, alpha (dystrophin-associated glycoprotein)): Sgca<tm1Kcam>/Sgca<tm1Kcam> PMID:21890494
- Lrrc25 (leucine rich repeat containing 25): Lrrc25<em1Cya>/Lrrc25<em1Cya> PMID:30340835
- Xcl1 (chemokine (C motif) ligand 1): Xcl1<tm1.1Dnax>/Xcl1<tm1.1Dnax> PMID:21300913
- Nckap1l (NCK associated protein 1 like): Nckap1l<m1Iri>/Nckap1l<m1Iri> PMID:19015308
- Chd2 (chromodomain helicase DNA binding protein 2): Chd2<Gt(RRBO46)Byg>/Chd2<+> PMID:19137022
- Arih2 (ariadne RBR E3 ubiquitin protein ligase 2): Arih2<tm1Mak>/Arih2<tm1Mak> PMID:23179078
- Gja1 (gap junction protein, alpha 1): Gja1<M1Jrt>/Gja1<+> PMID:16155213
- Serpine1 (serine (or cysteine) peptidase inhibitor, clade E, member 1): Serpine1<tm1Mlg>/Serpine1<tm1Mlg> PMID:15297377
- Dsg2 (desmoglein 2): Dsg2<tm1d(EUCOMM)Wtsi>/Dsg2<tm1d(EUCOMM)Wtsi> PMID:27170944
- Trex1 (three prime repair exonuclease 1): Trex1<tm1Tld>/Trex1<tm1Tld> PMID:23972988; Trex1<tm1.1Fwpe>/Trex1<tm1.1Fwpe> PMID:25848017; Trex1<tm1Tld>/Trex1<tm1Tld> PMID:27496731
- Tlr3 (toll-like receptor 3): Tlr3<tm1Flv>/Tlr3<tm1Flv> PMID:16936008
- Dmd (dystrophin, muscular dystrophy): Dmd<mdx>/Dmd<mdx> PMID:26566673
- Apex1 (apurinic/apyrimidinic endonuclease 1): Apex1<tm1Ecf>/Apex1<+> PMID:11454706
- Slc2a4 (solute carrier family 2 (facilitated glucose transporter), member 4): Slc2a4<tm1Mch>/Slc2a4<+> PMID:9334720
- Socs1 (suppressor of cytokine signaling 1): Socs1<tm1Wehi>/Socs1<tm1Wehi> PMID:9826711

Further genes annotated to more specific terms (11):
Mmp9 asa Ctla4 Ticam1 Rbpj Nlrp1a Tnf Lpo Notch1 Tax1bp1 Cd1

Identifier: MP:0001853
Synonyms: cardiac inflammation; carditis
Parent terms: is a abnormal cardiovascular system physiology; is a increased inflammatory response
Child terms with annotated genes: atrial endocarditis (1); myocarditis (15); pericarditis (2); cardiovalvulitis (5)
